Organism: Canis lupus familiaris
Source: Gene Ontology annotations
Aspect: cellular component
Evidence codes: IEA electronic annotation

Genes annotated directly (2):
- SPACA9 (sperm acrosome associated 9): is active in, IEA
- TSSK6 (testis specific serine kinase 6): is active in, IEA

Further genes annotated to more specific terms (31):
- CFAP107 (cilia and flagella associated protein 107)
- CFAP161 (cilia and flagella associated protein 161)
- CFAP20 (cilia and flagella associated protein 20)
- CFAP210 (cilia and flagella associated protein 210)
- CFAP276 (cilia and flagella associated protein 276)
- CFAP52 (cilia and flagella associated protein 52)
- CFAP77 (cilia and flagella associated protein 77)
- CFAP90 (cilia and flagella associated protein 90)
- CFAP95 (cilia and flagella associated protein 95)
- CIMIP2A (ciliary microtubule inner protein 2A)
- CIMIP2C (ciliary microtubule inner protein 2C)
- DUSP21 (dual specificity phosphatase 21)
- EFHB (EF-hand domain family member B)
- EFHC2 (EF-hand domain containing 2)
- ENKUR (enkurin, TRPC channel interacting protein)
- MNS1 (meiosis specific nuclear structural 1)
- NME7 (NME/NM23 family member 7)
- PACRG (parkin coregulated)
- PIERCE2 (piercer of microtubule wall 2)
- RIBC1 (RIB43A domain with coiled-coils 1)
- RIBC2 (RIB43A domain with coiled-coils 2)
- SPMIP10 (sperm microtubule inner protein 10)
- SPMIP11 (sperm microtubule inner protein 11)
- SPMIP6 (sperm microtubule inner protein 6)
- SPMIP8 (sperm microtubule inner protein 8)
- SPMIP9 (sperm microtubule inner protein 9)
- TEKT1 (tektin 1)
- TEKT3 (tektin 3)
- TEKT5 (tektin 5)
- TEKTIP1 (tektin bundle interacting protein 1)
- TEKTL1 (tektin like 1)

GO term: axonemal microtubule doublet inner sheath
A structural network of microtubule inner proteins (MIPs) located inside the lumens of the A and B tubules of the axonemal microtuble doublet that helps stabilize the doublet microtubule.
Identifier: GO:0160110
Parent terms: is a cellular anatomical structure; part of axonemal doublet microtubule
Child terms with annotated genes: axonemal A tubule inner sheath (21); axonemal B tubule inner sheath (10)
